GO term: nuclear pore
Species: Candida dubliniensis CD36
Database: Gene Ontology annotations
Description: A protein complex providing a discrete opening in the nuclear envelope of a eukaryotic cell, where the inner and outer nuclear membranes are joined.
Identifier: GO:0005643
Synonyms: NPC; nuclear pore complex; nucleopore
Parent terms: is a nuclear protein-containing complex; part of nuclear envelope
Aspect: cellular component
Evidence codes: IEA electronic annotation

Genes annotated directly (3):
- CD36_53300 (nucleoporin): part of, IEA
- MLP1 (Mlp1p): part of, IEA
- SLA1 (cytoskeletal protein-binding protein): part of, IEA
